Organism: Homo sapiens
Source: Enrichr library ProteomicsDB 2020
Set type: proteins with high abundance in a cell line or tissue by mass spectrometry
Resource: https://www.proteomicsdb.org/

Genes (152):
PIN1, TPT1, KIF11, DEGS1, HMGA1, SNX14, LMTK2, SMURF2, FKBP1A, TMEM14C, NPM3, ADAT1, MAFF, DIABLO, RPL26L1, CNBP, JUN, APOC3, HBA2, GTF2IRD1, POLI, PLAC8, AHDC1, SIK2, MAGOH,
TIMP3, CHORDC1, ALB, SH3RF1, TPCN1, SAC3D1, NUTF2, STMN1, SREBF2, SENP6, LIN37, LYST, FHL2, FBXO11, UAP1, PLEKHG4, ACTN1, G3BP1, EPC1, PLXNA2, TRAM2, PLAUR, PHF12, NR2F2, TRIO,
RPS27A, HSD17B11, MANSC1, UCHL1, NDEL1, FAAP100, CINP, PHF21A, TRIM59, CAND2, HIF1AN, SLC2A6, BTN2A1, ARHGAP39, BCOR, SACK1G, CBFA2T2, LRRC14, SNX24, SNX16, PSMA5, FDPS, DAPK3, TUBA1C, SSRP1,
CKS2, FOSL1, ECI1, DUS3L, PHGDH, ZBTB2, FCER1G, CDC42EP1, STARD13, KDM6A, TGFBI, B3GLCT, LRRC8C, BANF1, RAB40C, EPB41L3, HNRNPF, NUDCD1, SYNCRIP, PLCB4, SERPINC1, BARD1, AHSG, INA, YWHAE,
CSPP1, TBC1D8B, LSM1, PSMB4, F2, FADS3, FLNC, RIPK1, VPS13D, RPS12, EPHA2, CLIC4, CELF1, SNRPD3, TBX3, KRAS, TUBB6, EXOSC5, CCDC43, TNRC6C, NEDD8, ETS1, NT5E, LATS1, PRPF19,
FABP5, TNRC18, LARP6, SLC30A7, CROCC, SERPIND1, PA2G4, GRPEL2, GDA, PPP1R14C, CSNK1G1, YIF1A, CASZ1, TTC21B, USP40, POSTN, MBOAT2, STXBP6, AFP, TPD52L2, APBB1, EVI5, EFNB1, MT2A, SERPINB2,
TRERF1, REST

Gene set: Ovary OVCAR-8/ADR BTO:0004189 6h P003848-1
